regulation of protein localization to cell-cell junction
Danio rerio, Gene Ontology annotations

Any process that modulates the frequency, rate or extent of protein localization to cell-cell junction.

Identifier: GO:0150106
Parent terms: is a regulation of protein localization
Regulates: regulates protein localization to cell-cell junction
Aspect: biological process
Evidence codes: ISS sequence or structural similarity

Genes annotated directly (1):
- zdhhc7 (zDHHC palmitoyltransferase 7): involved in, ISS
